Organism: Homo sapiens
Source: MSigDB 2026.2.Hs, Human Phenotype Ontology

Members (8):
PIK3CD IVNS1ABP ATP6AP1 CD3D SYK CD3E CD247 KNSTRN

Set: HP_CHRONIC_DECREASED_CIRCULATING_IGA_CONCENTRATION
Chronic decreased circulating IgA concentration. Undetectable serum immunoglobulin A level at a value < 5 mg/dL (0.05 g/L). [https://orcid.org/0000-0002-0736-9199]
Exact source: HP:0003460
